Organism: Mus musculus
Source: Enrichr library SILAC Phosphoproteomics
Set type: proteins whose phosphorylation changes after a perturbation
Resource: http://amp.pharm.mssm.edu/lib/keacommandline.jsp

Genes (92):
1810009N02Rik Septin2 Aak1 Acly Anapc1 Arhgef2 Arhgef7 Atxn2l Bckdk Bmp2k Cad Camk2d Canx Ccne1 Ccnk CDC2 Cdk12 Cdk13 Cdk16 Cdk17 Cdk2 Cdk4 Cdk7 Chek1 Clta
Cltc Csnk2b Dock2 Dync1li1 Edc4 Eef1b2 Eef1d Eif2b5 Eif3c G3bp1 Gigyf2 Gnl3 Gsk3a Gsk3b Hck Hnrnpc Hnrnph2 Hsp90aa1 Hsp90ab1 Hsph1 Ikbke Ivns1abp Jun KIAA0528 Larp1
Lyn Map3k2 Map3k20 Mapk1 Mapk14 Mapk3 Mapk8 Melk Mybbp1a Myo9b Pak4 Pdxk Pik3c3 Pkn2 Pold3 Prkaa1 Prkab1 Prkab2 Prkar1a Prkca Prkcd Rbm39 Ripk2 Rplp1 Rplp2
Rps3 Rps6 Scamp3 Sec61b Slk Sqstm1 Srrm2 Stk10 Stk3 Stk4 Stub1 Tank Tcp1 Tlk1 Ubl7 Ubr4 Uvrag

Gene list: up HS+LS 90min LPS vs ctrl RAW264.7 macrophage (Mouse) [20222745]
Study: PMID:20222745
